box H/ACA snoRNP complex
Drosophila melanogaster, Gene Ontology annotations

A box H/ACA small nucleolar ribonucleoprotein complex located in the nucleolus that catalyzes pseudouridylation of ribosomal RNA residues. The complex is composed of four different core proteins that assemble onto a H/ACA guide RNA scaffold that identifies specific uridines in rRNA for modification during ribosome synthesis.

Identifier: GO:0031429
Synonyms: box H/ACA small nucleolar ribonucleoprotein complex; box H/ACA snoRNP pseudouridylase complex
Parent terms: is a box H/ACA RNP complex; is a nuclear protein-containing complex; is a catalytic complex; part of nucleolus
Aspect: cellular component
Evidence codes: IBA biological aspect of ancestor; NAS non-traceable author statement; TAS traceable author statement

Genes annotated directly (4):
- Gar1 (Gar1 ribonucleoprotein): part of, NAS PMID:26669894; TAS PMID:37343092; IBA
- NHP2 (NHP2): part of, NAS PMID:26669894; TAS PMID:37343092; IBA
- Nop10 (Nop10 ribonucleoprotein): part of, NAS PMID:26669894; TAS PMID:37343092; IBA
- Nop60B (Nucleolar protein at 60B): part of, NAS PMID:26669894; TAS PMID:37343092; IBA
